GATA3 22897851 ChIP-Seq JUKARTE6-1 Human
Homo sapiens, Enrichr library ChEA 2022

Study: PMID:22897851
Set type: target genes near binding peaks of a transcription factor in ChIP experiments
Resource: https://maayanlab.cloud/chea3/

Genes (1587):
A2ML1, AADAT, AAK1, AASDH, ABAT, ABCB6, ABCC1, ABCD2, ABCD3, ABCD4, ABI2, ABL1, ABL2, ABTB1, ACAD10, ACSM2B, ACSM3, ACTG2, ACTR3C, ADAMDEC1, ADAMTS19, ADAMTS20, ADCY10, ADCY5, ADCYAP1,
ADD3, ADPGK, ADPRH, AFAP1L1, AGBL1, AGPS, AGR2, AIDA, AKAP7, AKIRIN2, AKR7L, AKTIP, ALDH1B1, ALDH2, ALG2, ALG8, ALOXE3, ALPK1, ALPL, AMMECR1, AMN1, AMZ1, ANAPC1, ANAPC4, ANAPC5,
ANGPT2, ANGPT4, ANGPTL2, ANGPTL5, ANKDD1A, ANKFY1, ANKH, ANKRD1, ANKRD13C, ANKRD17, ANKRD20A1, ANKRD31, ANKRD35, ANKRD42, ANO10, ANO2, ANO9, ANP32E, ANXA6, AOX1, AP3B2, APC, APH1B, APOBEC3F, APOBEC3G,
AQP10, AQP3, AQP9, ARAP3, ARCN1, ARFIP1, ARG2, ARHGAP11B, ARHGAP17, ARHGAP22, ARHGAP26, ARHGEF3, ARHGEF37, ARHGEF7, ARL1, ARL17A, ARL4D, ARL9, ARMC9, ARRB2, ART4, ARV1, ASAP3, ASB11, ASB15,
ASB6, ASCC2, ASCL1, ASF1A, ASF1B, ASMTL, ASPHD2, ASPN, ASRGL1, ASXL1, ASXL3, ATAD2, ATF7, ATF7IP, ATG16L2, ATL2, ATP11B, ATP1A1, ATP1B1, ATP6V1G2, ATP8B4, ATXN2, AZIN1, B3GAT1, BACE2,
BACH2, BAG3, BAIAP2L2, BATF3, BCAP31, BCKDHB, BCR, BHLHE40, BHMT, BICD2, BID, BIRC5, BLVRA, BMPR2, BNIP3L, BPI, BRF1, BRPF3, BRSK1, BST2, BTBD8, BTD, BTF3L4, BTN3A1, BTN3A3,
BTRC, C1D, C1QL4, C2CD2, C2CD3, CA5A, CAB39L, CACNB4, CALCB, CALY, CANX, CAPN1, CAPRIN1, CAPSL, CAPZA1, CAPZA2, CARD14, CASR, CASZ1, CATSPER2, CATSPER4, CBL, CBLN1, CBLN2, CBX2,
CBX6, CBX7, CBY1, CCDC112, CCDC138, CCDC150, CCDC152, CCDC61, CCDC62, CCDC69, CCDC85C, CCKAR, CCL15, CCL16, CCL18, CCL3, CCM2, CCND2, CCNDBP1, CCNJ, CCPG1, CCR3, CCR8, CCR9, CCRL2,
CD160, CD164, CD177, CD1B, CD1D, CD1E, CD300LB, CD300LD, CD34, CD4, CD40LG, CD63, CD80, CDC42EP1, CDC42SE2, CDC50A, CDC6, CDH11, CDH13, CDHR1, CDK13, CDKN2C, CDYL, CEACAM18, CEACAM19,
CEBPB, CEBPD, CEBPG, CENPB, CENPV, CES2, CFHR2, CFHR4, CFTR, CGN, CHAC2, CHCHD4, CHD9, CHIA, CHID1, CHMP4C, CHRD, CHRNA5, CHST11, CHST3, CHST5, CHURC1, CIB4, CIDEC, CISH,
CKAP5, CKMT1B, CLCC1, CLDN15, CLDN23, CLDN6, CLDN9, CLEC18A, CLEC1A, CLEC2A, CLEC2B, CLEC2D, CLEC4G, CLEC7A, CLIC5, CLINT1, CLIP2, CLUL1, CMIP, CNGA1, CNOT4, CNOT6, COBLL1, COG3, COG6,
COL16A1, COL22A1, COLEC12, COMMD1, CORIN, CORO2A, COTL1, COX4I1, COX4I2, COX6B2, COX7A1, CPA6, CPAP, CPNE9, CPT2, CPVL, CRABP2, CRB1, CRBN, CREB3L1, CRH, CRIP1, CRIPTO, CRLF2, CRYAA,
CSF2, CSH1, CSNK1A1L, CSNK1E, CSNK2A1, CST1, CST6, CST9, CTDSP2, CTNNA1, CTNNAL1, CTNNBL1, CTTN, CUL5, CUL9, CXCR6, CYB561, CYP20A1, CYP2A7, CYP2E1, CYP4F11, CYP4X1, DAAM1, DAB2, DAPK1,
DCAF4, DCAF5, DCK, DCLK3, DCST2, DCTN1, DCTN4, DDI1, DDR1, DDX17, DDX42, DDX59, DDX6, DEFA4, DEFA6, DEFB1, DEFB110, DEFB115, DEFB128, DENND1B, DENND3, DENND5B, DFFB, DGCR6L, DHRS2,
DHRS7B, DHX16, DKKL1, DLAT, DLD, DLEC1, DLGAP5, DLL4, DLX3, DMAP1, DMBT1, DMBX1, DNAJB13, DNAJC11, DNTT, DOCK4, DOCK7, DOK2, DPP8, DPYS, DPYSL3, DPYSL5, DR1, DSE, DSG3,
DST, DTNBP1, DTWD2, DTYMK, DUOXA2, DUSP1, DYDC2, DYM, DYNLL1, DYRK1A, DZIP1, DZIP3, EBF1, EBF2, EBF4, ECEL1, ECHDC3, ECT2, EDEM1, EDN1, EDN3, EEPD1, EFHB, EFNA4, EGR3,
EHHADH, EIF3B, EIF4E, EIF4EBP1, EIF4G2, EIF5A2, ELF3, ELOVL2, ELOVL4, EMB, EMCN, ENAM, ENGASE, ENPP4, ENPP6, ENSA, EPAS1, EPB41L5, EPN2, EPOR, EPS15, ERAP1, ERC1, ERI1, ERI2,
ESPL1, ESR1, ETHE1, ETV3L, ETV4, ETV6, ETV7, EVI5, EXOC1, EXOC7, EXOC8, EXOG, EXOSC2, EXPH5, EXTL2, EYA1, EYS, F10, FABP3, FABP5, FADS6, FAF1, FAM110C, FAM133B, FAM135A,
FAM186B, FAM3B, FAM9C, FANCE, FANK1, FASTKD1, FBLL1, FBLN2, FBXL14, FBXL4, FBXO34, FBXO6, FBXW12, FBXW2, FCRL6, FEM1B, FEN1, FGD2, FGD5, FGFBP1, FGL2, FIG4, FLCN, FLI1, FLNA,
FLNB, FMO2, FNDC3A, FNIP1, FOLR1, FOLR3, FOXB1, FOXC1, FOXE1, FOXF1, FOXJ2, FOXN1, FOXO1, FOXO3, FOXS1, FRG2, FRMD1, FRYL, FSCN1, FSD1L, FST, FSTL1, FUT8, FXYD5, FZD2,
FZD4, GABBR1, GABRA5, GABRB3, GADD45A, GALK1, GALNT2, GALNTL5, GAS2L3, GATAD1, GBP1, GBP6, GCOM1, GDA, GDAP1, GDF15, GDF5, GDF7, GDI2, GGA2, GIMAP7, GJA10, GJA3, GK, GK2,
GKN2, GLB1L2, GLCCI1, GLCE, GLDC, GLIPR1L2, GMPR, GNA11, GNB1, GNGT1, GNLY, GNRH2, GOLGA1, GOLGA7B, GOLT1A, GON4L, GORASP2, GPATCH8, GPHRA, GPI, GPIHBP1, GPR132, GPR150, GPR157, GPR18,
GPR180, GPR83, GPSM1, GPX5, GRB14, GRB2, GRHL1, GRIA3, GRIK4, GRIP1, GRK5, GRM1, GRPEL2, GRXCR1, GRXCR2, GSC, GSDMA, GSN, GSTO2, GSTT2B, GTF2A2, GTF2F2, GTF3C4, GTF3C5, GYG2,
GYPE, GZMK, HAPLN2, HAUS1, HAUS6, HAVCR2, HBB, HBS1L, HCG22, HCRTR1, HDAC1, HDC, HDLBP, HEATR6, HECA, HECW2, HELLS, HELQ, HERC5, HERPUD2, HHAT, HHEX, HHLA2, HIGD1C, HIP1,
HIP1R, HIVEP1, HJURP, HLA-DPA1, HLA-DPB1, HLA-G, HMBOX1, HMGN4, HNRNPH1, HNRNPR, HNRNPUL1, HOMER2, HOOK3, HPSE, HRCT1, HRH3, HRK, HS3ST3B1, HSBP1, HSH2D, HSPA4, HSPB8, HSPH1, HTATSF1, HTR3C,
HTR3D, HTR7, HTRA1, HTRA3, ICAM5, ICMT, ICOS, IER3IP1, IFI30, IFIT3, IFNB1, IFNGR1, IFT70A, IGF2BP1, IGF2R, IKBKB, IKZF1, IL10, IL12B, IL1R1, IL1R2, IL22RA2, IL23R, IL2RA, IL7R,
ING4, INO80, INPP4A, INSL6, INSM1, INTS10, IQCF2, IQCF6, IQGAP3, IRAK2, IRF2BP2, IRF6, IRGC, IRX6, ISL2, ISLR2, ISM1, ITGA4, ITGA9, ITGAL, ITGB6, ITLN2, ITPR1, ITPR3, IVD,
IVL, IVNS1ABP, JAKMIP2, JAM3, JPH2, JPH4, KANK2, KAT2A, KAT2B, KBTBD8, KCNA3, KCND3, KCNE2, KCNG4, KCNH3, KCNIP1, KCNJ10, KCNJ13, KCNJ4, KCNJ6, KCNK1, KCNMA1, KCNQ4, KCNS1, KCNS2,
KCTD10, KCTD19, KCTD4, KDM3A, KDM5B, KDM6B, KIAA1586, KIAA1671, KIF26B, KIF2A, KIF3A, KIF5C, KLF12, KLHDC7A, KLHL18, KLHL27, KLHL32, KLHL5, KLRC1, KMO, KPNA3, KPRP, KRT12, KRT222, KRT26,
KRT5, KRT7, KRT71, KRT72, KRTAP11-1, KRTAP19-6, KRTAP22-2, KRTAP24-1, KRTAP6-2, KRTAP9-4, KYNU, LAMC1, LAMP1, LAX1, LCE2C, LCE3C, LCN9, LCT, LECT2, LELP1, LIFR, LILRB5, LIMCH1, LIMD2, LIMK1,
LIMS1, LIMS3, LIN7A, LIPA, LIPM, LMNB1, LMO2, LMOD3, LMX1A, LNPEP, LPAR5, LPGAT1, LRP12, LRRC3, LRRC36, LRRC37A3, LRRC37B, LRRC4, LRRC4B, LRRC8A, LSM10, LTBP2, LTBP3, LY6G5C, LY86,
LYRM2, LYVE1, LZTFL1, LZTS1, MACROD1, MAEA, MAGIX, MAGOHB, MAN1C1, MAN2A1, MAN2A2, MANSC1, MAP2K2, MAP2K3, MAP2K5, MAP3K5, MAP7D1, MARCKSL1, MBD3L2, MBOAT4, MBTPS1, MC3R, MCHR1, MCHR2, MCL1,
MCM3, MCM9, MED7, MEF2D, MEGF9, MFAP3L, MFAP4, MFHAS1, MFN2, MGAM, MGMT, MIA3, MICALL2, MIER1, MIXL1, MKNK2, MKRN1, MLLT3, MLNR, MME, MMP2, MMP24, MND1, MNDA, MNS1,
MOCS2, MPND, MPP1, MRAP, MRPL15, MRPL17, MRPL20, MRPL46, MRPL55, MRPS15, MRPS16, MRPS21, MS4A10, MS4A12, MSGN1, MSLN, MSTN, MSX2, MTRF1, MTSS1, MTUS2, MUC13, MUC17, MUCL1, MUSTN1,
MX2, MXI1, MYBPHL, MYEOV, MYH11, MYH15, MYH2, MYH8, MYL10, MYNN, MYO16, MYO1G, MYO7B, MYOM1, MYOZ1, N4BP1, N4BP2, NAA16, NAA20, NACC2, NAGPA, NAT10, NBEA, NCF2, NCR2,
NDFIP1, NDRG1, NDRG4, NDUFB6, NEDD1, NEDD9, NES, NEU2, NEURL1B, NFASC, NFIA, NFKB1, NGB, NGF, NHSL3, NID1, NIF3L1, NINJ1, NINJ2, NIPAL1, NKX2-1, NKX2-6, NMT2, NNMT, NOB1,
NOM1, NOS2, NPAS2, NPBWR1, NPEPL1, NPTN, NQO1, NR2E1, NR3C1, NR5A2, NSMCE1, NT5C, NTNG2, NUCKS1, NUCLEOLIN, NUDT19, NUDT22, NUDT4, NUP153, NUP98, NXPH3, OBSCN, OCIAD1, ODF4, OGFRL1,
OLFML2B, OLIG2, OMA1, OR10A7, OR10G2, OR10H4, OR10H5, OR1L3, OR2A14, OR2V2, OR4A5, OR4D6, OR4D9, OR4K13, OR4M1, OR4Q3, OR51V1, OR6C65, OR6K2, OR6Q1, OR8B4, OR8B8, OR8S1, OR9A4, OSBP,
OSBPL11, OSBPL3, OSCP1, OSM, OSTC, OTOF, OTUB2, OVCA2, P2RX1, P2RY8, PA2G4, PABPC1, PADI1, PAFAH2, PAG1, PAH, PALLD, PANK2, PAPSS2, PAQR7, PAQR8, PATE1, PCDH15, PCGF5, PCM1,
PCMT1, PCTP, PCYOX1, PDC, PDCD4, PDCL, PDGFC, PDGFRA, PDGFRL, PDK4, PDLIM4, PDP2, PDPN, PEA15, PEBP1, PEF1, PER1, PEX1, PEX5, PFN2, PGA5, PGAM2, PGAP1, PGD, PGF,
PGLYRP4, PGPEP1L, PGR, PHACTR3, PHC1, PHF11, PHIP, PHYHD1, PIAS3, PICALM, PIF1, PIGG, PIGM, PIGV, PIK3R1, PINX1, PIP4K2A, PIP5K1C, PITPNB, PITRM1, PITX1, PKD1L2, PKN1, PKNOX2, PKP1,
PLA2G5, PLA2G6, PLCL2, PLEKHA1, PLEKHO1, PLEKHO2, PLIN1, PMCH, PMM1, PNPT1, PODN, POLA2, POLD1, POMGNT1, POPDC2, POU5F2, PPIA, PPIAL4G, PPIL1, PPP1R13B, PPP1R15B, PPP1R3A, PPP1R3G, PPT1, PRAMEF19,
PRC1, PRDM1, PRDX2, PRDX6, PRKAA2, PRKACG, PRKAR2A, PRKCQ, PRKD3, PRKG1, PRL, PRMT6, PROK1, PROK2, PROX2, PRPS2, PRR15, PRR4, PRR5L, PSG3, PSG4, PSMD2, PSTK, PTER, PTGES3,
PTGR2, PTGS1, PTPN1, PTPRB, PTPRF, PTPRK, PVR, PXDN, PYDC1, QPRT, QRFPR, R3HCC1, R3HDM1, RAB11FIP1, RAB11FIP4, RAB22A, RAB35, RAB3GAP1, RABEP2, RAE1, RAET1L, RAG1, RALBP1, RALGAPA1, RALGPS1,
RANBP9, RAPGEF4, RAPH1, RASA2, RASD2, RASGEF1C, RASSF2, RBM15, RBM18, RBM38, RBX1, RCBTB1, RCCD1, RCN1, RCN2, REEP3, RELT, REV1, RFTN1, RFTN2, RFX7, RGMA, RGPD1, RGPD5, RGPD6,
RGS14, RGS9, RHCG, RHOBTB2, RHOBTB3, RHOC, RHOD, RHOG, RILP, RIMBP2, RIMBP3B, RINT1, RLN1, RMND1, RND1, RNF103, RNF114, RNF130, RNF14, RNF144B, RNF157, RNF169, RNF17, RNF170, RNF185,
RNF186, RNF2, RNF215, RNF24, RNF41, ROPN1, ROR1, ROS1, RP1, RPAP2, RPAP3, RPL14, RPL21, RPL35, RPL38, RPN1, RPP25, RPS6KA2, RPSA2, RRAGD, RRAS2, RRP1B, RSL24D1, RSPH10B, RTN4IP1,
RTN4R, RUFY1, RUNX2, RUNX3, RUVBL1, RXRG, RYBP, S100A7A, SACK1H, SAE1, SAMM50, SBF2, SCAND1, SCAP, SCD, SCEL, SCGB1C1, SCGB2A2, SCN4B, SCO1, SCUBE1, SCYL1, SDCBP2, SDHB, SDHD,
SEC22B, SEC31B, SEMA3F, SEMA4B, SEMA6A, SENP8, SERINC5, SERPINA4, SERPINA6, SERPINB1, SERTAD4, SF3A3, SF3B5, SFRP2, SFT2D1, SFXN4, SGIP1, SGSM1, SGTB, SH2D2A, SH2D7, SH3BP4, SH3BP5, SH3D19, SH3TC2,
SHANK1, SHISA5, SHMT2, SIGLEC14, SIPA1L1, SIRPB1, SIRT5, SIX1, SLAMF1, SLC13A2, SLC16A1, SLC17A5, SLC1A7, SLC20A1, SLC22A25, SLC23A2, SLC25A12, SLC25A26, SLC25A34, SLC25A37, SLC25A44, SLC29A2, SLC29A3, SLC29A4, SLC2A14,
SLC30A7, SLC35D1, SLC35F3, SLC36A1, SLC39A14, SLC39A2, SLC44A2, SLC48A1, SLC4A2, SLC61A1, SLC6A17, SLC6A2, SLC6A9, SLC7A8, SLC8A3, SLC9A8, SLCO5A1, SLFN12, SLFN13, SLFNL1, SLIT1, SLIT3, SLPI, SMAD2, SMARCA2,
SMARCC2, SMARCE1, SMNDC1, SMTN, SMYD4, SNAP23, SNAP91, SND1, SNED1, SNRNP48, SNRPE, SNRPG, SNTB1, SNX21, SNX22, SOCS1, SOCS3, SON, SOX10, SP140L, SP9, SPATS2, SPHK1, SPI1, SPIN1,
SPIN2B, SPINK4, SPINK8, SPN, SPNS2, SPO11, SPRR3, SPRY1, SPRY4, SRGN, SRPK3, SRRM4, SSH3, SSX4, ST3GAL1, ST3GAL2, ST8SIA2, STEAP4, STK3, STRA8, STRADA, STRN3, STX10, STXBP1, STXBP3,
SUDS3, SULF2, SUMF2, SUMO2, SUPT3H, SV2B, SV2C, SVOPL, SYCN, SYCP1, SYNPO, SYNRG, SYT6, SYT7, TACO1, TAF1A, TAF5, TAF5L, TAF8, TAGAP, TARS2, TAS2R10, TBC1D14, TBC1D3F, TBC1D8,
TBC1D8B, TBC1D9, TBCEL, TBX2, TBX21, TBX4, TC2N, TCEA3, TCF15, TCF20, TCF7, TCIRG1, TCL1A, TCP10L, TCP11L2, TCTN1, TDRD12, TEKT2, TERT, TEX15, TGFBR2, TGFBRAP1, TGM3, THAP1, THAP10,
THBS4, THEM5, THOC1, THRSP, THTPA, TICAM1, TIGD1, TIMELESS, TIMP4, TIPRL, TJAP1, TLE2, TLL1, TLN2, TMC3, TMC8, TMEM106A, TMEM117, TMEM123, TMEM14A, TMEM154, TMEM184B, TMEM200B, TMEM202, TMEM209,
TMEM26, TMEM39A, TMEM41A, TMEM41B, TMEM54, TMEM60, TMEM81, TMPRSS13, TMPRSS5, TNFAIP8, TNFRSF10A, TNFRSF10D, TNFRSF21, TNFRSF8, TNFRSF9, TNIP1, TNIP2, TNRC6A, TNS1, TOX3, TP53I11, TP53INP1, TPP1, TPX2, TRAF3IP2,
TRANK1, TRAP1, TRAPPC5, TREM1, TREML1, TRH, TRIM14, TRIM23, TRIM26, TRIM28, TRIM36, TRIM55, TRIM62, TRIP10, TRMT61B, TRPC1, TRUB1, TSEN2, TSEN54, TSN, TSPAN11, TSPAN2, TSPYL5, TSR1, TSSC4,
TTC13, TTC39B, TTC5, TTLL6, TTYH2, TUBA3C, TUBB, TUBB2B, TULP4, TWSG1, TXNIP, TYMS, UBE2D3, UBE2E2, UBE2G1, UBE2L3, UBE2L6, UBE2Q2, UBLCP1, UBR1, UBTF, UCK2, UGT1A10, UNC119, UNK,
UQCRB, UQCRC1, URM1, USP12, USP37, USP5, USP53, USP54, UTP14A, VAMP4, VANGL2, VAPA, VAV3, VGLL1, VIL1, VPS26A, VPS26B, VPS33A, VPS33B, VPS45, VPS53, VPS72, VPS8, VRK1, VSX2,
VWA3A, VWA3B, VWA5B1, VWF, WASF2, WDR36, WDR41, WDR46, WDR72, WNK1, WNK2, WNT5B, WSB1, XCR1, XKR7, XPO4, XPO7, XTBD1, YPEL5, ZBTB25, ZBTB33, ZBTB7C, ZBTB8A, ZC3H13, ZC3H7B,
ZC3H8, ZC3HAV1L, ZCCHC17, ZCCHC8, ZDHHC13, ZDHHC14, ZDHHC23, ZDHHC3, ZDHHC6, ZFAND2B, ZFAND5, ZFAND6, ZFP41, ZFP57, ZG16, ZMYM1, ZMYM4, ZNF135, ZNF18, ZNF184, ZNF227, ZNF277, ZNF281, ZNF292, ZNF30,
ZNF324B, ZNF337, ZNF33B, ZNF367, ZNF395, ZNF418, ZNF425, ZNF45, ZNF493, ZNF544, ZNF546, ZNF547, ZNF554, ZNF555, ZNF57, ZNF573, ZNF595, ZNF613, ZNF618, ZNF627, ZNF667, ZNF687, ZNF696, ZNF70, ZNF701,
ZNF706, ZNF717, ZNF746, ZNF747, ZNF749, ZNF77, ZNF777, ZNF843, ZNF845, ZSCAN21, ZSCAN5A, ZSWIM4
